Cell type: Phagocytes, Lung
Species: Mus musculus
Database: singleCellBase
Subtypes: Mononuclear phagocytes
Papers: Non-classical tissue monocytes and two functionally distinct populations of interstitial macrophages populate the Mouse lung
Tissue: Lung

Markers, PMID 31481690 (4):
Cd14, Ctsb, Irf8, Klf4
